# LXF-289

Organism: Homo sapiens
Source: Enrichr library DepMap CRISPR GeneDependency CellLines 2023
Set type: genes whose CRISPR knockout reduces the fitness of a cancer cell line
Resource: https://depmap.org/

Genes (561):
AARS2, AASDHPPT, ABHD17A, ACACA, ACOX1, ADAT2, ADAT3, AHCYL1, AIFM1, AKIRIN1, ALG10B, ALG12, ALG5, ALG6, ALG8, ANAPC13, ANKRD36, ANKRD49, ANKRD65, ANP32E, AP1G1, AQP7, ARF1, ARHGEF7, ARID2,
ARID4B, ARMC5, ARMC6, ARPC2, ATP23, ATP5ME, ATP5MG, ATP5PF, ATRN, ATXN10, AURKAIP1, B3GAT3, BARD1, BCAR1, BET1, BIRC6, BOLA3, BRAT1, BRD7, C17orf58, C18ORF21, C19orf25, C1orf56, C1QBP, C1QTNF4,
C9orf78, CAD, CAMLG, CAND1, CASC3, CCDC12, CCDC6, CCDC9, CCNC, CCND3, CD276, CD2BP2, CDC25B, CDC42SE1, CDH2, CDK5RAP3, CDK6, CENPO, CENPP, CERS2, CHD1, CHD8, CHMP1A, CHTF18, CHTF8,
CHTOP, CIART, CIT, CMC1, CMIP, CNOT7, COA5, COA7, COASY, COG2, COG4, COG7, COMT, COX10, COX11, COX5B, COX6B1, COX6C, COX8A, CRYBA1, CTC1, CTDNEP1, CTNNB1, CTSS, CUL2,
CWC25, CXADR, DCP2, DDA1, DDX1, DDX28, DET1, DGKD, DHX30, DLD, DLST, DNLZ, DOLK, DPH6, DPM1, DPM2, DPM3, DSCC1, E2F3, EAF1, EARS2, EDC4, EEF1A1, EEFSEC, EFR3A,
EIF1AY, EIF3L, EIF4E2, EIF5AL1, ELAVL1, EMC1, EMC4, ENDOG, ENO1, ENSA, EPOP, ERAL1, ERCC4, ERCC6L, ESCO2, EXOC8, FAAH, FAM120A, FAM25A, FAM91A1, FARS2, FBXO11, FCGR1A, FERMT2, FGFR1,
FNDC3B, FOSL1, FOXL2, FOXM1, FZR1, G3BP1, GANAB, GET1, GET4, GFM1, GGCX, GGN, GIGYF2, GLMN, GLRX5, GMNN, GOLGA8N, GOLGA8R, GOLT1B, GPAT2, GPI, GTPBP10, H2AC21, H3C11, HARS2,
HAX1, HECTD1, HEMK2, HEXIM1, HNF1B, HNRNPA2B1, HNRNPF, HSD17B10, HSF1, HTRA2, ICE2, IDH3A, IER3IP1, ILK, IMMT, IMPDH2, INTS10, INTS14, INTS15, INTS4, ISYNA1, ITGAV, ITGB5, JTB, JUN,
KAT7, KCTD10, KDM8, KDSR, KIF14, KIF2C, KLF16, KLF5, KRAS, KRTAP10-9, KRTAP21-1, KRTAP4-9, KRTAP9-3, KRTAP9-6, LAGE3, LAMTOR1, LAMTOR4, LARS2, LCE1B, LCE1F, LCE2C, LCE3A, LENG1, LENG8, LIAS,
LIG1, LIN54, LMNA, LSM12, LSM14A, LUC7L2, LYSMD1, MAEA, MAPKAP1, MARK2, MBTPS2, MCMBP, MEAF6, MED7, MEN1, METTL1, METTL17, MGAT1, MICOS10, MIMS1, MIPEP, MIX23, MMGT1, MON2, MORC2,
MPDU1, MPHOSPH8, MPRIP, MRE11, MRM2, MRPL11, MRPL12, MRPL14, MRPL15, MRPL16, MRPL18, MRPL20, MRPL22, MRPL23, MRPL24, MRPL28, MRPL46, MRPL47, MRPL48, MRPL50, MRPL54, MRPL58, MRPL9, MRPS18B, MRPS18C,
MRPS25, MRPS26, MRPS27, MRPS28, MRPS31, MRPS35, MRPS6, MRPS7, MT1G, MTFMT, MTG1, MTMR3, MTX2, MYG1, MYO18A, MYO9B, MZT2A, NAA30, NARS2, NASP, NCOR1, NDUFA2, NDUFA8, NDUFB4, NDUFS2,
NFE2L2, NFYA, NME2, NOSIP, NPEPPS, NPM1, NRDC, NSMCE1, NSUN4, NUP58, NXT1, OR1E2, OR4C46, OR4N2, ORC3, OST4, OXSM, PABIR1, PAK2, PARL, PARS2, PCM1, PCNT, PDCD5, PDCL,
PDCL3, PDZK1, PEX1, PEX10, PEX26, PEX6, PFDN4, PI4KB, PIGH, PITRM1, PKN2, PLEKHM1, PMM2, PNISR, PNKP, POGZ, POLR1G, POLR2M, POM121, POT1, PPA2, PPIAL4G, PPIH, PPP2R2A, PQBP1,
PRAMEF18, PRCC, PRDM10, PRDX1, PRDX2, PRKAR1A, PRKRIP1, PRORP, PRUNE1, PSMF1, PSTK, PTAR1, PTCD1, PTDSS1, PTK2, QRSL1, RAB10, RAB13, RAB6A, RAB7A, RABIF, RAD51B, RANBP1, RAPGEF1, RARS2,
RASA4, RBM10, RBM15, RCC1L, RELA, REV3L, REXO2, RFWD3, RICTOR, RMND1, RMND5A, RNASEK, RNF123, RNF40, RNH1, RORC, RPIA, RPL13A, RPL15, RPL21, RPL23A, RPL35A, RPL36A, RPL6, RPL7L1,
RPRD2, RPS10, RPS2, RPSA, RRAGA, RRAGC, RRN3, RSAD1, RSPH9, RTRAF, RTTN, S100A14, S100A5, SCG5, SCNM1, SCYL1, SEC23A, SEC31A, SEPSECS, SETD2, SETDB1, SHOC2, SLC20A1, SLC25A26, SLC33A1,
SLC35B2, SLC39A10, SLC3A2, SLC4A5, SLC4A7, SLC7A5, SLIRP, SMG1, SMG8, SMPD4, SNRNP48, SNRPD3, SOS1, SOWAHC, SP1, SP3, SPRR1A, SPRR1B, SPRR2F, SPTSSA, SRRM2, SSBP1, SSBP3, STK40, STN1,
STRIP1, STT3A, STXBP3, SUCLG1, SUCO, SURF4, SV2A, SVBP, TADA2A, TADA3, TAF1D, TAF4, TAFAZZIN, TAPT1, TBL1XR1, TCERG1, TEAD1, TEKT4, TEN1, TEPSIN, THOC6, TIMM17A, TIMM8A, TIPARP, TKT,
TM2D1, TM2D2, TM2D3, TMEM11, TMEM167A, TMOD4, TMX2, TNPO1, TNS3, TOMM70, TPRKB, TRAF6, TRIP13, TRMT10C, TRMT6, TRMT61A, TSC22D2, TSEN34, TSLIG3B, TUBB4B, TWF1, TXNRD1, UBA5, UBA6, UBAP2L,
UBC, UBE2A, UBE2H, UBE2S, UBE2V1, UBIAD1, UBR5, UFC1, UFL1, UFM1, UGP2, UMPS, UNC45A, UNC50, UQCC3, UQCR10, UQCR11, UQCRB, UQCRQ, USE1, USP1, UTP14A, UXS1, VCL, VCPIP1,
VEZT, VOPP1, VPS16, VPS29, VPS45, VPS52, VPS53, VPS54, WAC, WARS2, WDR26, WDR36, WDR4, WDR48, WDR70, WDR73, WWTR1, XKR8, XRCC2, XYLT2, YAP1, YEATS2, YME1L1, YTHDF2, YWHAZ,
ZBTB12, ZBTB7A, ZC3H13, ZFP36L1, ZNF236, ZNF593, ZNF622, ZNF687, ZNF730, ZNHIT1, ZNRD2
